autosomal recessive distal hereditary motor neuronopathy 6
Rattus norvegicus, Rat Genome Database disease ontology annotations

An autosomal recessive distal hereditary motor neuronopathy characterized by onset of distal muscle weakness in early infancy and that has material basis in homozygous mutation in the REEP1 gene on chromosome 2p11.

Identifier: DOID:0081425
Synonyms: distal hereditary motor neuropathy, autosomal recessive 6; distal spinal muscular atrophy, autosomal recessive, 6; Distal Spinal Muscular Atrophy Type 6; DSMA6; HMNR6
Parent terms: is a autosomal recessive distal hereditary motor neuronopathy
Evidence codes: ISO sequence orthology

Genes annotated directly (1):
- Reep1 (receptor accessory protein 1): ISO from OMIM; ISO from ClinVar PMID:25741868
